Pathway: CCR1
Organism: Rattus norvegicus
Source: Institute of Bioinformatics, Enrichment Map gene sets
Note: members projected from human orthologs

Genes (19):
Ccl4, Nfkb1, Mapk3, Stat1, Ccr1, Prkcd, Gna14, Pxn, Mapk14, Mapk1, Creb3, Ccl5, Ccl3, Ptk2b, Ptk2, Zap70, Src, Ccl7, Rela
